# congenital muscular dystrophy due to integrin alpha-7 deficiency

Organism: Rattus norvegicus
Source: Rat Genome Database disease ontology annotations
Evidence codes: ISO sequence orthology; ISS sequence or structural similarity

A congenital muscular dystrophy characterized by autosomal recessive inheritance that has material basis in compound heterozygous mutation in the ITGA7 gene on chromosome 12q13.

Genes annotated directly (2):
- Crppa (CDP-L-ribitol pyrophosphorylase A): ISO from ClinVar PMID:25741868
- Itga7 (integrin subunit alpha 7): ISO from CTD; ISO from OMIM; ISO from ClinVar PMID:12057917; 2 more

Identifier: DOID:0110639
Synonyms: congenital muscular dystrophy due to ITGA7 deficiency; congenital muscular dystrophy, ITGA7-related; congenital muscular dystrophy with integrin alpha-7 deficiency; congenital muscular dystrophy with ITGA7 deficiency; congenital myopathy due to Integrin Alpha-7 deficiency
Parent terms: is a congenital muscular dystrophy; is a autosomal recessive disease
